# occupational asthma

Organism: Homo sapiens
Source: Rat Genome Database disease ontology annotations
Evidence codes: EXP inferred from experiment; IAGP association of genotype and phenotype; IEP expression pattern

An environmental induced asthma that is characterized by a variable airflow limitation due to exposure to inhaled irritants in the workplace.

Genes annotated directly (17):
- AGER (advanced glycosylation end-product specific receptor): EXP from CTD PMID:33075463
- CDH17 (cadherin 17): EXP from CTD PMID:25918132
- CTNNA3 (catenin alpha 3): IAGP PMID:19187332 | susceptibility, IAGP PMID:22977168
- GC (GC vitamin D binding protein): IEP PMID:22314196
- HERC2 (HECT and RLD domain containing E3 ubiquitin protein ligase 2): EXP from CTD PMID:25918132
- HLA-B (major histocompatibility complex, class I, B): susceptibility, IAGP PMID:24709764
- HLA-DOA (major histocompatibility complex, class II, DO alpha): treatment, IAGP PMID:24709764
- HLA-DPB1 (major histocompatibility complex, class II, DP beta 1): susceptibility, IAGP PMID:24709764
- HLA-E (major histocompatibility complex, class I, E): susceptibility, IAGP PMID:24709764
- PLA2G4A (phospholipase A2 group IVA): EXP from CTD PMID:27504716
- PRKCA (protein kinase C alpha): EXP from CTD PMID:27504716
- PRKD1 (protein kinase D1): EXP from CTD PMID:27504716
- PTGS1 (prostaglandin-endoperoxide synthase 1): EXP from CTD PMID:25721048
- PTGS2 (prostaglandin-endoperoxide synthase 2): EXP from CTD PMID:25721048
- TENM3 (teneurin transmembrane protein 3): EXP from CTD PMID:25918132
- TGFB1 (transforming growth factor beta 1): EXP from CTD PMID:25721048
- TNF (tumor necrosis factor): EXP from CTD PMID:25721048

Identifier: DOID:0080820
Synonyms: occupational asthmas
Parent terms: is a environmentally induced asthma; is a Occupational Diseases
